Organism: Arabidopsis thaliana
Source: Gene Ontology annotations
Aspect: cellular component
Evidence codes: IBA biological aspect of ancestor

Genes annotated directly (2):
- AtPOT1a (Nucleic acid-binding, OB-fold-like protein): part of, IBA
- AtPOT1b (Nucleic acid-binding, OB-fold-like protein): part of, IBA

Further genes annotated to more specific terms (2):
CTC1 MDO1

GO term: nuclear telomere cap complex
A complex of DNA and protein located at the end of a linear chromosome in the nucleus that protects and stabilizes a linear chromosome.
Identifier: GO:0000783
Parent terms: is a telomere cap complex; is a nuclear protein-containing complex
Child terms with annotated genes: CST complex (2)
